odf2
Homo sapiens, Harmonizome dataset GeneRIF Biological Term Annotations

outer dense fiber of sperm tails 2. The outer dense fibers are cytoskeletal structures that surround the axoneme in the middle piece and principal piece of the sperm tail. The fibers function in maintaining the elastic structure and recoil of the sperm tail as well as in protecting the tail from shear forces during epididymal transport and ejaculation. Defects in the outer dense fibers lead to abnormal sperm morphology and infertility. This gene encodes one of the major outer dense fiber proteins. Alternative splicing results in multiple transcript variants. The longer transcripts, also known as 'Cenexins', encode proteins with a C-terminal extension that are differentially targeted to somatic centrioles and thought to be crucial for the formation of microtubule organizing centers. [provided by RefSeq, Oct 2010] (NCBI Entrez Gene Database, 4957)

Set type: biological term
Association: gene-biological term associations from literature-supported statements describing functions of genes
Measurement: association by literature curation

Genes (5):
- LEMD1 (LEM domain containing 1)
- NIN (ninein)
- ODF2 (outer dense fiber of sperm tails 2)
- SPATA19 (spermatogenesis associated 19)
- TCHP (trichoplein keratin filament binding)
